# PD128404

Organism: Homo sapiens
Source: Probes & Drugs

Targets (5):
- PI4KB (phosphatidylinositol 4-kinase beta): cellular pActivity 5.8
- PIK3CD (phosphatidylinositol-4,5-bisphosphate 3-kinase catalytic subunit delta): biochemical pActivity 4.9
- PI4KA (phosphatidylinositol 4-kinase alpha): biochemical pActivity 8.2
- PIK3CA (phosphatidylinositol-4,5-bisphosphate 3-kinase catalytic subunit alpha): biochemical pActivity 5.2
- PIK3CG (phosphatidylinositol-4,5-bisphosphate 3-kinase catalytic subunit gamma): biochemical pActivity 5.8
